Organism: Mus musculus
Source: Mouse Genome Informatics, Mammalian Phenotype annotations of single-gene genotypes

Genes whose perturbation gives this phenotype (61):
- Acvrl1 (activin A receptor, type II-like 1): Acvrl1<tm1Dyl>/Acvrl1<tm1Dyl> PMID:11062473; Acvrl1<tm1Dgen>/Acvrl1<tm1Dgen> PMID:22783020
- Aph1a (aph1 homolog A, gamma secretase subunit): Aph1a<tm1.1Bdes>/Aph1a<tm1.1Bdes> PMID:15665098
- Arap3 (ArfGAP with RhoGAP domain, ankyrin repeat and PH domain 3): Arap3<tm1.2Sve>/Arap3<tm1.2Sve> PMID:20978237
- Atp7a (ATPase, copper transporting, alpha polypeptide): Atp7a<Mo-Tohm>/Y PMID:16338116
- Bmp10 (bone morphogenetic protein 10): Bmp10<tm1Shou>/Bmp10<tm1Shou> PMID:23812757
- Casp8 (caspase 8): Casp8<tm1Syon>/Casp8<tm1Syon> PMID:12404118
- Ccm2 (cerebral cavernous malformation 2): Ccm2<Gt(RRG051)Byg>/Ccm2<Gt(RRG051)Byg> PMID:19151728; Ccm2<tm1.1Kwhi>/Ccm2<tm1.1Kwhi> PMID:19151728; Ccm2<tm1Sbn>/Ccm2<tm1Sbn> PMID:21596842
- Ccnf (cyclin F): Ccnf<tm1.1Sje>/Ccnf<tm1.1Sje> PMID:14993286
- Chm (CHM Rab escort protein): Chm<tm1Jvdh>/Chm<+> PMID:15242790; Chm<tm1Jvdh>/Y PMID:15242790
- Cubn (cubilin): Cubn<tm1Sarg>/Cubn<tm1Sarg> PMID:16787536
- Dicer1 (dicer 1, ribonuclease type III): Dicer1<tm1Gz>/Dicer1<tm1Gz> PMID:15613470
- Dll4 (delta like canonical Notch ligand 4): Dll4<tm1Jrt>/Dll4<tm1Jrt> PMID:15466159; Dll4<tm1Grid>/Dll4<+> PMID:15466160
- Efnb2 (ephrin B2): Efnb2<tm1.1Henk>/Efnb2<tm1.1Henk> PMID:15223333; Efnb2<tm3.1Kln>/Efnb2<tm3.1Kln> PMID:11163240
- Ephb4 (Eph receptor B4): Ephb4<tm1And>/Ephb4<tm1And> PMID:10518221
- Fbxw7 (F-box and WD-40 domain protein 7): Fbxw7<tm1Kin>/Fbxw7<tm1Kin> PMID:14672936
- Flt4 (FMS-like tyrosine kinase 4): Flt4<tm1Ali>/Flt4<tm1Ali> PMID:9794766
- Fn1 (fibronectin 1): Fn1<tm4Hyn>/Fn1<tm4Hyn> PMID:17706958
- Foxo1 (forkhead box O1): Foxo1<tm1Tf>/Foxo1<tm1Tf> PMID:15184386
- Fzd5 (frizzled class receptor 5): Fzd5<tm1Mmt>/Fzd5<tm1Mmt> PMID:11092808
- Gt(ROSA)26Sor (gene trap ROSA 26, Philippe Soriano): Gt(ROSA)26Sor<tm1.1(PDGFB)Cbet>/Gt(ROSA)26Sor<tm1.1(PDGFB)Cbet> PMID:16690964
- Hand1 (heart and neural crest derivatives expressed 1): Hand1<tm1Cse>/Hand1<tm1Cse> PMID:15073150
- Hif1a (hypoxia inducible factor 1, alpha subunit): Hif1a<tm1Pec>/Hif1a<tm1Pec> PMID:14659802
- Jag1 (jagged 1): Jag1<tm1Grid>/Jag1<tm1Grid> PMID:10196361; Jag1<tm2.1Grid>/Jag1<tm2.1Grid> PMID:16410827
- Kat7 (K(lysine) acetyltransferase 7): Kat7<tm1.2Avo>/Kat7<tm1.2Avo> PMID:21149574
- Kctd10 (potassium channel tetramerisation domain containing 10): Kctd10<tm1.2Zji>/Kctd10<tm1.2Zji> PMID:25401743
- Map3k3 (mitogen-activated protein kinase kinase kinase 3): Map3k3<tm1Bisu>/Map3k3<tm1Bisu> PMID:10700190
- Map3k7 (mitogen-activated protein kinase kinase kinase 7): Map3k7<Gt(XB444)Byg>/Map3k7<Gt(XB444)Byg> PMID:16556914
- Mapk14 (mitogen-activated protein kinase 14): Mapk14<tm1Mms>/Mapk14<tm1Mms> PMID:10973481
- Mapk7 (mitogen-activated protein kinase 7): Mapk7<tm1Kda>/Mapk7<tm1Kda> PMID:12093914; Mapk7<tm1Wnt>/Mapk7<tm1Wnt> PMID:12221099; Mapk7<tm1Jsca>/Mapk7<tm1Jsca> PMID:14675480
- Mib1 (MIB E3 ubiquitin protein ligase 1): Mib1<tm1Kong>/Mib1<tm1Kong> PMID:16000382
- Myl7 (myosin, light polypeptide 7, regulatory): Myl7<tm1(cre)Krc>/Myl7<tm1(cre)Krc> PMID:14573518
- Nsdhl (NAD(P) dependent steroid dehydrogenase-like): Nsdhl<Bpa-1H>/Y PMID:15639195; Nsdhl<Bpa-8H>/Y PMID:15639195; Nsdhl<Str-1H>/Y PMID:15639195
- Ovol2 (ovo like zinc finger 2): Ovol2<tm1Sito>/Ovol2<tm1Sito> PMID:17573777
- Pak4 (p21 (RAC1) activated kinase 4): Pak4<tm1Amin>/Pak4<tm1Amin> PMID:19464366
- Piezo1 (piezo-type mechanosensitive ion channel component 1): Piezo1<Gt(RST343)Byg>/Piezo1<Gt(RST343)Byg> PMID:24958852
- Pik3ca (phosphatidylinositol-4,5-bisphosphate 3-kinase catalytic subunit alpha): Pik3ca<tm1Bvan>/Pik3ca<tm1Bvan> PMID:18449193
- Plpp3 (phospholipid phosphatase 3): Plpp3<tm1Stw>/Plpp3<tm1Stw> PMID:12925589; Plpp3<tm2Stw>/Plpp3<tm2Stw> PMID:19123136
- Poglut1 (protein O-glucosyltransferase 1): Poglut1<Gt(IST10323G11)Tigm>/Poglut1<Gt(IST10323G11)Tigm> PMID:21490058
- Ptk2 (PTK2 protein tyrosine kinase 2): Ptk2<tm1.1Itl>/Ptk2<tm1.1Itl> PMID:20442405
- Ptpn11 (protein tyrosine phosphatase, non-receptor type 11): Ptpn11<tm1Paw>/Ptpn11<tm1Paw> PMID:9171349
- Ptprb (protein tyrosine phosphatase receptor type B): Ptprb<tm1Gdy>/Ptprb<tm1Gdy> PMID:17360632
- Ptprj (protein tyrosine phosphatase receptor type J): Ptprj<tm1Taka>/Ptprj<tm1Taka> PMID:12588999
- Rasip1 (Ras interacting protein 1): Rasip1<tm1.1Wye>/Rasip1<tm1.1Wye> PMID:23886837
- Rbpj (recombination signal binding protein for immunoglobulin kappa J region): Rbpj<tm1Kyo>/Rbpj<tm1Kyo> PMID:15466160
- Reck (reversion-inducing-cysteine-rich protein with kazal motifs): Reck<tm1Ito>/Reck<tm1Ito> PMID:11747814; Reck<tm1Ito>/Reck<tm1Ito> PMID:20691046
- Runx1 (runt related transcription factor 1): Runx1<tm1Sata>/Runx1<tm1Sata> PMID:10943840
- Slc34a2 (solute carrier family 34 (sodium phosphate), member 2): Slc34a2<tm1Khan>/Slc34a2<tm1Khan> PMID:19233126
- Slc8a1 (solute carrier family 8 (sodium/calcium exchanger), member 1): Slc8a1<tm1Hssh>/Slc8a1<tm1Hssh> PMID:12754417; Slc8a1<tm1Yin>/Slc8a1<tm1Yin> PMID:10967099
- Smad5 (SMAD family member 5): Smad5<tm1Cxd>/Smad5<tm1Cxd> PMID:10079220; Smad5<tm1Zuk>/Smad5<tm1Zuk> PMID:10079226
- Sox7 (SRY (sex determining region Y)-box 7): Sox7<tm1.1Dsco>/Sox7<tm1.1Dsco> PMID:22723016
- Tbx20 (T-box 20): Tbx20<tm1.1Rph>/Tbx20<tm1.1Rph> PMID:15843414
- Tek (TEK receptor tyrosine kinase): Tek<tm1Dmt>/Tek<tm1Dmt> PMID:15899871
- Tgfbr1 (transforming growth factor, beta receptor I): Tgfbr1<tm1Spo>/Tgfbr1<tm1Spo> PMID:16344855
- Tjp1 (tight junction protein 1): Tjp1<tm1Sats>/Tjp1<tm1Sats> PMID:18353970
- Tmem100 (transmembrane protein 100): Tmem100<tm1.1Ysai>/Tmem100<tm1.1Ysai> PMID:22783020
- Ttn (titin): Ttn<shru>/Ttn<shru> PMID:15136139
- Ubr4 (ubiquitin protein ligase E3 component n-recognin 4): Ubr4<tm1.1Ytkw>/Ubr4<tm1.1Ytkw> PMID:23431188
- Ubr5 (ubiquitin protein ligase E3 component n-recognin 5): Ubr5<tm1Ckww>/Ubr5<tm1Ckww> PMID:15282321
- Wasf2 (WASP family, member 2): Wasf2<tm1Tta>/Wasf2<tm1Tta> PMID:12879075
- Wnk1 (WNK lysine deficient protein kinase 1): Wnk1<Gt(OST38262)Lex>/Wnk1<Gt(OST38262)Lex> PMID:19644017
- Zmiz1 (zinc finger, MIZ-type containing 1): Zmiz1<tm1Zsu>/Zmiz1<tm1Zsu> PMID:17967885

Phenotype: abnormal vitelline vascular remodeling
anomaly in the conversion of the primary (honeycomb-like) vascular plexus of the yolk sac into a mature vascular network
Identifier: MP:0004076
Parent terms: is a abnormal extraembryonic tissue physiology
